Organism: Mus musculus
Source: MSigDB 2026.2.Mm, GO molecular function

Members (116):
- Slc8a2 (solute carrier family 8 (sodium/calcium exchanger), member 2)
- Slc9a7 (solute carrier family 9 (sodium/hydrogen exchanger), member 7)
- Slc35e2 (solute carrier family 35, member E2)
- Chp1 (calcineurin-like EF hand protein 1)
- Slc25a12 (solute carrier family 25 (mitochondrial carrier, Aralar), member 12)
- Slc35d1 (solute carrier family 35 (UDP-glucuronic acid/UDP-N-acetylgalactosamine dual transporter), member D1)
- Slc18a3 (solute carrier family 18 (vesicular monoamine), member 3)
- Slc30a10 (solute carrier family 30, member 10)
- Slc24a4 (solute carrier family 24 (sodium/potassium/calcium exchanger), member 4)
- Slc25a15 (solute carrier family 25 (mitochondrial carrier ornithine transporter), member 15)
- Slc26a4 (solute carrier family 26, member 4)
- Slc18a1 (solute carrier family 18 (vesicular monoamine), member 1)
- Slc25a41 (solute carrier family 25, member 41)
- Slc1a5 (solute carrier family 1 (neutral amino acid transporter), member 5)
- Slc4a4 (solute carrier family 4 (anion exchanger), member 4)
- Slc9b2 (solute carrier family 9, subfamily B (NHA2, cation proton antiporter 2), member 2)
- Clcn3 (chloride channel, voltage-sensitive 3)
- Clcn7 (chloride channel, voltage-sensitive 7)
- Slc47a2 (solute carrier family 47, member 2)
- Chp2 (calcineurin-like EF hand protein 2)
- Slc9a8 (solute carrier family 9 (sodium/hydrogen exchanger), member 8)
- Slc35d3 (solute carrier family 35, member D3)
- Slc6a4 (solute carrier family 6 (neurotransmitter transporter, serotonin), member 4)
- Slc26a6 (solute carrier family 26, member 6)
- Slc8a1 (solute carrier family 8 (sodium/calcium exchanger), member 1)
- Tmco3
- Slc26a8 (solute carrier family 26, member 8)
- Slc25a24 (solute carrier family 25 (mitochondrial carrier, phosphate carrier), member 24)
- Slc41a1 (solute carrier family 41, member 1)
- Slc30a5 (solute carrier family 30 (zinc transporter), member 5)
- Slc24a1 (solute carrier family 24 (sodium/potassium/calcium exchanger), member 1)
- Slc25a25 (solute carrier family 25 (mitochondrial carrier, phosphate carrier), member 25)
- Slc4a8 (solute carrier family 4 (anion exchanger), member 8)
- Slc26a7 (solute carrier family 26, member 7)
- Slc17a7 (solute carrier family 17 (sodium-dependent inorganic phosphate cotransporter), member 7)
- Slc30a9 (solute carrier family 30 (zinc transporter), member 9)
- Slc8a3 (solute carrier family 8 (sodium/calcium exchanger), member 3)
- Slc35c2
- Slc41a3 (solute carrier family 41, member 3)
- Slc25a42 (solute carrier family 25, member 42)
- Slc37a2 (solute carrier family 37 (glycerol-3-phosphate transporter), member 2)
- Slc9a9 (solute carrier family 9 (sodium/hydrogen exchanger), member 9)
- Slc11a1 (solute carrier family 11 (proton-coupled divalent metal ion transporters), member 1)
- Slc35c1 (solute carrier family 35, member C1)
- Slc9a5 (solute carrier family 9 (sodium/hydrogen exchanger), member 5)
- Slc25a29 (solute carrier family 25 (mitochondrial carrier, palmitoylcarnitine transporter), member 29)
- Slc4a3 (solute carrier family 4 (anion exchanger), member 3)
- Slc35a1 (solute carrier family 35 (CMP-sialic acid transporter), member 1)
- Slc4a10 (solute carrier family 4, sodium bicarbonate cotransporter-like, member 10)
- Ucp2 (uncoupling protein 2 (mitochondrial, proton carrier))
- Slc18b1 (solute carrier family 18, subfamily B, member 1)
- Slc25a23 (solute carrier family 25 (mitochondrial carrier; phosphate carrier), member 23)
- Slc30a1 (solute carrier family 30 (zinc transporter), member 1)
- Slc8b1 (solute carrier family 8 (sodium/lithium/calcium exchanger), member B1)
- Slc25a1 (solute carrier family 25 (mitochondrial carrier, citrate transporter), member 1)
- Slc25a31 (solute carrier family 25 (mitochondrial carrier; adenine nucleotide translocator), member 31)
- Slc25a2 (solute carrier family 25 (mitochondrial carrier, ornithine transporter) member 2)
- Slc25a14 (solute carrier family 25 (mitochondrial carrier, brain), member 14)
- Letm1 (leucine zipper-EF-hand containing transmembrane protein 1)
- Slc4a2 (solute carrier family 4 (anion exchanger), member 2)
- Slc7a6 (solute carrier family 7 (cationic amino acid transporter, y+ system), member 6)
- Ghitm (growth hormone inducible transmembrane protein)
- Slc7a11 (solute carrier family 7 (cationic amino acid transporter, y+ system), member 11)
- Slc4a1 (solute carrier family 4 (anion exchanger), member 1)
- Slc26a5 (solute carrier family 26, member 5)
- Slc7a9 (solute carrier family 7 (cationic amino acid transporter, y+ system), member 9)
- Slc7a5 (solute carrier family 7 (cationic amino acid transporter, y+ system), member 5)
- Slc24a2 (solute carrier family 24 (sodium/potassium/calcium exchanger), member 2)
- Tmem65 (transmembrane protein 65)
- Slc26a3 (solute carrier family 26, member 3)
- Slc47a1 (solute carrier family 47, member 1)
- Slc25a20 (solute carrier family 25 (mitochondrial carnitine/acylcarnitine translocase), member 20)
- Slc25a4 (solute carrier family 25 (mitochondrial carrier, adenine nucleotide translocator), member 4)
- Slc25a26 (solute carrier family 25 (mitochondrial carrier, phosphate carrier), member 26)
- Slc4a9 (solute carrier family 4, sodium bicarbonate cotransporter, member 9)
- Slc25a5 (solute carrier family 25 (mitochondrial carrier, adenine nucleotide translocator), member 5)
- Slc37a1 (solute carrier family 37 (glycerol-3-phosphate transporter), member 1)
- Slc35b1 (solute carrier family 35, member B1)
- Slc25a30 (solute carrier family 25, member 30)
- Slc4a11 (solute carrier family 4, sodium bicarbonate transporter-like, member 11)
- Clcn4 (chloride channel, voltage-sensitive 4)
- Slc4a5 (solute carrier family 4, sodium bicarbonate cotransporter, member 5)
- Slc26a1 (solute carrier family 26 (sulfate transporter), member 1)
- Slc9a2 (solute carrier family 9 (sodium/hydrogen exchanger), member 2)
- Slc37a4 (solute carrier family 37 (glucose-6-phosphate transporter), member 4)
- Slc9c1 (solute carrier family 9, subfamily C (Na+-transporting carboxylic acid decarboxylase), member 1)
- Slc35d2 (solute carrier family 35, member D2)
- Slc35e4 (solute carrier family 35, member E4)
- Slc35e1 (solute carrier family 35, member E1)
- Slc19a1 (solute carrier family 19 (folate transporter), member 1)
- Slc30a3 (solute carrier family 30 (zinc transporter), member 3)
- Tmem241
- Slc38a5 (solute carrier family 38, member 5)
- Slc26a9 (solute carrier family 26, member 9)
- Slc26a2 (solute carrier family 26 (sulfate transporter), member 2)
- Slc24a3 (solute carrier family 24 (sodium/potassium/calcium exchanger), member 3)
- Slc22a6 (solute carrier family 22 (organic anion transporter), member 6)
- Slc26a11 (solute carrier family 26, member 11)
- Slc22a8 (solute carrier family 22 (organic anion transporter), member 8)
- Slc9a3 (solute carrier family 9 (sodium/hydrogen exchanger), member 3)
- Slc9b1 (solute carrier family 9, subfamily B (NHA1, cation proton antiporter 1), member 1)
- Slc32a1 (solute carrier family 32 (GABA vesicular transporter), member 1)
- Slc18a2 (solute carrier family 18 (vesicular monoamine), member 2)
- Slc7a8 (solute carrier family 7 (cationic amino acid transporter, y+ system), member 8)
- Slc17a6 (solute carrier family 17 (sodium-dependent inorganic phosphate cotransporter), member 6)
- Slc38a3 (solute carrier family 38, member 3)
- Slc9a6 (solute carrier family 9 (sodium/hydrogen exchanger), member 6)
- Slc4a7 (solute carrier family 4, sodium bicarbonate cotransporter, member 7)
- Slc25a13 (solute carrier family 25 (mitochondrial carrier, adenine nucleotide translocator), member 13)
- Slc30a8 (solute carrier family 30 (zinc transporter), member 8)
- Slc24a5 (solute carrier family 24, member 5)
- Slc25a11 (solute carrier family 25 (mitochondrial carrier oxoglutarate carrier), member 11)
- Slc35e3 (solute carrier family 35, member E3)
- Slc9a1 (solute carrier family 9 (sodium/hydrogen exchanger), member 1)
- Slc9a4 (solute carrier family 9 (sodium/hydrogen exchanger), member 4)
- Slc30a2 (solute carrier family 30 (zinc transporter), member 2)

Gene set: GOMF_ANTIPORTER_ACTIVITY
antiporter activity
Exact source: GO:0015297
